positive regulation of cell proliferation in midbrain
Homo sapiens, Gene Ontology annotations

Any process that activates or increases the frequency, rate or extent of cell proliferation in midbrain.

Identifier: GO:1904935
Synonyms: positive regulation of cell proliferation in mesencephalon; up regulation of cell proliferation in mesencephalon; up regulation of cell proliferation in midbrain; up-regulation of cell proliferation in mesencephalon; up-regulation of cell proliferation in midbrain; upregulation of cell proliferation in mesencephalon
Parent terms: is a regulation of cell proliferation in midbrain; is a positive regulation of neural precursor cell proliferation
Regulates: positively regulates cell proliferation in midbrain
Aspect: biological process
Evidence codes: IEA electronic annotation; ISS sequence or structural similarity

Genes annotated directly (2):
- PITX3 (paired like homeodomain 3): involved in, IEA
- RYK (receptor like tyrosine kinase): involved in, ISS
